# Heterotrimeric G-protein signaling pathway-rod outer segment phototransduction

Organism: Homo sapiens
Source: Harmonizome dataset PANTHER Pathways
Set type: pathway
Association: protein-pathway associations from curated pathways
Measurement: association by literature curation

Genes (30):
- CALML3 (calmodulin like 3)
- CNGA1 (cyclic nucleotide gated channel subunit alpha 1)
- CNGA3 (cyclic nucleotide gated channel subunit alpha 3)
- CNGB1 (cyclic nucleotide gated channel subunit beta 1)
- CNGB3 (cyclic nucleotide gated channel subunit beta 3)
- GNAT1 (G protein subunit alpha transducin 1)
- GNB2 (G protein subunit beta 2)
- GNB5 (G protein subunit beta 5)
- GNG10 (G protein subunit gamma 10)
- GNG12 (G protein subunit gamma 12)
- GNG13 (G protein subunit gamma 13)
- GNG2 (G protein subunit gamma 2)
- GNG3 (G protein subunit gamma 3)
- GNG4 (G protein subunit gamma 4)
- GNG5 (G protein subunit gamma 5)
- GNG7 (G protein subunit gamma 7)
- GNG8 (G protein subunit gamma 8)
- GNGT1 (G protein subunit gamma transducin 1)
- GNGT2 (G protein subunit gamma transducin 2)
- GRK1 (G protein-coupled receptor kinase 1)
- PDC (phosducin)
- PDE6A (phosphodiesterase 6A)
- PDE6B (phosphodiesterase 6B)
- PDE6G (phosphodiesterase 6G)
- PRKACA (protein kinase cAMP-activated catalytic subunit alpha)
- PRKACB (protein kinase cAMP-activated catalytic subunit beta)
- PRKACG (protein kinase cAMP-activated catalytic subunit gamma)
- RCVRN (recoverin)
- RGS9 (regulator of G protein signaling 9)
- RHO (rhodopsin)

Link: http://www.pantherdb.org/pathway/pathDetail.do?clsAccession=P00028
